Organism: Mus musculus
Source: TransmiR v3, ChIP-seq

Level 1: binding at a predicted promoter (9):
- mmu-mir-12195
- mmu-mir-7212
- mmu-mir-692-1
- mmu-mir-101c
- mmu-mir-6416
- mmu-mir-6236
- mmu-mir-1942
- mmu-mir-5046
- mmu-mir-1941

Level 2: binding at a promoter supported by high-throughput data (5):
- mmu-mir-3075
- mmu-mir-6898
- mmu-mir-690
- mmu-mir-721
- mmu-mir-7227

Transcription factor: Dpf2 (double PHD fingers 2)
